GO term: L-alanine:glyoxylate transaminase activity
Species: Dictyostelium discoideum
Database: Gene Ontology annotations
Description: Catalysis of the reaction: L-alanine + glyoxylate = pyruvate + glycine.
Identifier: GO:0008453
Synonyms: alanine-glyoxylate aminotransferase activity; alanine-glyoxylate transaminase activity
Parent terms: is a L-alanine:oxo-acid transaminase activity
Aspect: molecular function
Evidence codes: IBA biological aspect of ancestor; IEA electronic annotation; ISS sequence or structural similarity

Genes annotated directly (1):
- agxt (alanine-glyoxylate aminotransferase): enables, IEA; ISS; IBA
